Relations of Homo sapiens ABCC11 in curated interaction databases, through Pathway Commons

ABCC11 interacts with ABCC12 (BioGRID) [PMID 33961781]; CFTR (IntAct/BioGRID) [PMID 26618866]; H3-4 (IntAct/BioGRID) [PMID 30021884].